microRNA set: AGGAACU
Species: Mus musculus
Database: miEAA, miRBase Seed family mature

microRNAs (1):
- mmu-miR-298-3p
